microRNA set: histone H3-K27 trimethylation
Species: Homo sapiens
Database: miEAA, miRPathDB GO Biological process mature

microRNAs (8):
hsa-miR-186-5p, hsa-miR-193b-3p, hsa-miR-34a-5p, hsa-miR-3940-5p, hsa-miR-4507, hsa-miR-652-3p, hsa-miR-6822-3p, hsa-miR-6839-3p
